Abnormal male internal genitalia morphology
Homo sapiens, Human Phenotype Ontology gene annotations

An abnormality of the male internal genitalia.

Identifier: HP:0000022
Parent terms: is a Abnormal internal genitalia; is a Abnormality of the male genitalia
Child terms with annotated genes: Abnormal prostate morphology (42); Abnormal epididymis morphology (30); Abnormal vas deferens morphology (22); Abnormal seminal vesicle morphology (2)

Genes with this phenotype in their diseases (4):
- SRY (sex determining region Y): 46,XX ovotesticular difference of sex development (ORPHA:2138, very frequent)
- SOX9 (SRY-box transcription factor 9): 46,XX ovotesticular difference of sex development (ORPHA:2138, very frequent)
- NR5A1 (nuclear receptor subfamily 5 group A member 1): 46,XX ovotesticular difference of sex development (ORPHA:2138, very frequent)
- DHX37 (DEAH-box helicase 37): Testicular regression syndrome (ORPHA:983, very frequent)

Further genes annotated to more specific terms (91):
MEFV, KLRC4, CFTR, VHL, IFNGR1, PTPN22, KCNN4, EP300, SERPINA1, NAB2, AR, RNF43, HGD, PALB2, CEACAM3, PRTN3, FOXE1, MXI1, BTK, STAT4, IGHG2, HFE, CTLA4, STAT6, RAD51C,
SLC6A14, MAD1L1, RAD50, KLF6, PTEN, FAS, CLCA4, DHH, NTHL1, CHEK2, CCR1, CREBBP, HNF1B, SLC26A9, DCTN4, CLDN2, GSTM3, SLC9A3, PHF6, BARD1, HLA-B, UNG, GCLC, RAD51, TGFB1,
RNASEL, MRE11, AAGAB, TLR4, BRIP1, PIK3CA, IL23R, ZFHX3, ADGRG2, C4A, ERAP1, MIF, ALK, LYN, EDNRA, BRCA1, BMPR1A, HLA-DPA1, IL12A, SLC11A1, BRCA2, ATM, CDKN2A, CCND1, COL14A1,
IGKC, CEACAM6, HLA-DPB1, IL12A-AS1, TP53, STX1A, SRCAP, MDM2, HMOX1, RAD51D, EPHB2, GREM1, NBN, UBAC2, IL10, PSMB8
